# Stat2

Organism: Mus musculus
Source: miEAA, miRTarBase mature

microRNAs (3):
- mmu-let-7b-5p
- mmu-miR-15a-5p
- mmu-miR-9-5p
